Organism: Bos taurus
Source: Gene Ontology annotations
Aspect: biological process
Evidence codes: IEA electronic annotation

Genes annotated directly (1):
- DCAF1 (DDB1 and CUL4 associated factor 1): involved in, IEA

GO term: cell competition in a multicellular organism
Competitive interactions within multicellular organisms between cell populations that differ in growth rates, leading to the elimination of the slowest-growing cells.
Identifier: GO:0035212
Parent terms: is a cellular process; is a regulation of growth; part of multicellular organism development
